Organism: Rattus norvegicus
Source: Rat Genome Database disease ontology annotations
Evidence codes: ISO sequence orthology

Genes annotated directly (3):
- Kras (KRAS proto-oncogene, GTPase): ISO from ClinVar PMID:18669174
- Col4a1 (collagen type IV alpha 1 chain): ISO PMID:16598045
- Ccm2 (CCM2 scaffold protein): susceptibility, ISO PMID:17160895

Further genes annotated to more specific terms (33):
Il17rd, Pdcd10, Map3k3, Pitpnm3, Kdr, Ace, Pik3ca, Cdh2, Fgb, Acvrl1, Vegfa, Map4k4, Krit1, Notch4, Sars1, Gna14, Egfr, Zfyve16, Nlrp3, Kat6a, Gli2, Prex2, Lemd3, Il6, Braf,
Cand2, Eng, Aloxe3, Flt1, Notch3, Pon1, Ptgis, Pten

Disease: Central Nervous System Vascular Malformations
Congenital, inherited, or acquired abnormalities involving ARTERIES; VEINS; or venous sinuses in the BRAIN; SPINAL CORD; and MENINGES.
Identifier: DOID:9003443
Synonyms: Brain Capillary Telangiectasia; Brain Vascular Malformation; Central Nervous System Congenital Vascular Malformations; Central Nervous System Vascular Anomalies; Congenital Vascular Malformations, Central Nevous System; Congenital Vascular Malformations, Nervous System
Parent terms: is a Vascular Malformations; is a Nervous System Malformations
Child terms with annotated genes: cerebral cavernous malformation (14); arteriovenous malformations of the brain (22); Hyperkeratotic Cutaneous Capillary-Venous Malformations Associated with Cerebral Capillary Malformations (1); Central Nervous System Venous Angioma (3); Cavernous Malformations of CNS and Retina (1)
